# GOBP_GLUTAMATE_SECRETION

Organism: Homo sapiens
Source: MSigDB 2026.2.Hs, GO biological process

glutamate secretion

Members (20):
- RAB3GAP1 (RAB3 GTPase activating protein catalytic subunit 1)
- SYT4 (synaptotagmin 4)
- KMO (kynurenine 3-monooxygenase)
- KCNK1 (potassium two pore domain channel subfamily K member 1)
- KCNK2 (potassium two pore domain channel subfamily K member 2)
- NPY5R (neuropeptide Y receptor Y5)
- ADORA2A (adenosine A2a receptor)
- GRM7 (glutamate metabotropic receptor 7)
- BEST1 (bestrophin 1)
- DTNBP1 (dystrobrevin binding protein 1)
- AVPR1A (arginine vasopressin receptor 1A)
- ADORA1 (adenosine A1 receptor)
- GIPC1 (GIPC PDZ domain containing family member 1)
- AVP (arginine vasopressin)
- SLC38A2 (solute carrier family 38 member 2)
- STXBP1 (syntaxin binding protein 1)
- GABBR1 (gamma-aminobutyric acid type B receptor subunit 1)
- GJA1 (gap junction protein alpha 1)
- NTSR1 (neurotensin receptor 1)
- GRM2 (glutamate metabotropic receptor 2)

Exact source: GO:0014047
